CLOCK (Homo sapiens): relations recorded in MSigDB transcription factor motif sets

CLOCK has its expression controlled by CEBPA; ESR1; GATA1; GTF3A; HNF1A; MAZ; NRF1; PITX2; POU3F2; REL; RELA; RORA; SMAD4; SOX9; STAT4; STAT6; VDR; ZBTB14.